muscle cell of A1-7 ventral longitudinal muscle 1
Drosophila melanogaster, FlyBase phenotype annotations (phenotypic class, or the anatomical structure affected)

Any muscle cell (FBbt:00005074) that is part of some A1-7 ventral longitudinal muscle 1 (FBbt:00058430).

Identifier: FBbt:00000602
Synonyms: A1-7 pl1 cell; A1-7 VL1 cell; muscle cell of A1-7 pleural longitudinal 1
Parent terms: is a A1-7 ventral longitudinal muscle cell; is a muscle cell of ventral longitudinal muscle 1; part of A1-7 ventral longitudinal muscle 1
Child terms with annotated genes: muscle cell of abdominal 1 ventral longitudinal muscle 1 (1); muscle cell of abdominal 2 ventral longitudinal muscle 1 (3); muscle cell of abdominal 3 ventral longitudinal muscle 1 (3); muscle cell of abdominal 4 ventral longitudinal muscle 1 (3); muscle cell of abdominal 5 ventral longitudinal muscle 1 (3); muscle cell of abdominal 6 ventral longitudinal muscle 1 (3); muscle cell of abdominal 7 ventral longitudinal muscle 1 (3)

Genes whose perturbation gives this phenotype (6):
- Grip (Glutamate receptor interacting protein): Grip<ex122> (precursor) PMID:14729572; Grip<ex36> PMID:17488626
- kon (kon-tiki): kon<C41> PMID:17488626; kon<A04> PMID:17488626; kon<F1-3> PMID:18039972
- LanB1 (LanB1): LanB1<1B1> PMID:19906841
- lola (longitudinals lacking): lola<e76> PMID:10479449; lola<1A4> PMID:10479449; lola<c46> PMID:10479449
- tey (teyrha-meyrha): tey<5053A> PMID:20504957
- tok (tolkin): tok<Δ2-41> PMID:17119021

Further genes annotated to more specific terms (3):
- if (inflated)
- mys (myospheroid)
- numb (numb)
